Organism: Homo sapiens
Source: Enrichr library lncHUB lncRNA Co-Expression
Set type: genes whose expression correlates most with the named gene across public RNA-seq samples
Resource: https://amp.pharm.mssm.edu/lnchub/

Genes (100):
- AEN (apoptosis enhancing nuclease)
- ANHX (anomalous homeobox)
- ARID3B (AT-rich interaction domain 3B)
- BEND3 (BEN domain containing 3)
- C19orf85 (chromosome 19 open reading frame 85)
- CDC25A (cell division cycle 25A)
- CECR2 (CECR2 histone acetyl-lysine reader)
- CLEC4D (C-type lectin domain family 4 member D)
- DCAF4 (DDB1 and CUL4 associated factor 4)
- DCAF4L2 (DDB1 and CUL4 associated factor 4 like 2)
- DDX4 (DEAD-box helicase 4)
- DDX43 (DEAD-box helicase 43)
- DND1 (DND microRNA-mediated repression inhibitor 1)
- DNMT3B (DNA methyltransferase 3 beta)
- DPPA2 (developmental pluripotency associated 2)
- DPPA3 (developmental pluripotency associated 3)
- DPPA4 (developmental pluripotency associated 4)
- DPPA5 (developmental pluripotency associated 5)
- ERCC6L (ERCC excision repair 6 like DNA helicase)
- ERVW-1 (endogenous retrovirus group W member 1, envelope)
- FBXO36 (F-box protein 36)
- FOXI3 (forkhead box I3)
- FRAT2 (FRAT regulator of Wnt signaling pathway 2)
- GDF3 (growth differentiation factor 3)
- GJA10 (gap junction protein alpha 10)
- HDGFL1 (HDGF like 1)
- HELLS (helicase, lymphoid specific)
- HESX1 (HESX homeobox 1)
- HIC2 (HIC ZBTB transcriptional repressor 2)
- HOXB1 (homeobox B1)
- HUS1 (HUS1 checkpoint clamp component)
- HYAL4 (hyaluronidase 4)
- IGF2BP1 (insulin like growth factor 2 mRNA binding protein 1)
- JARID2 (jumonji and AT-rich interaction domain containing 2)
- KHDC1L (KH domain containing 1 like)
- KHDC3L (KH domain containing 3 like, subcortical maternal complex member)
- KLF17 (KLF transcription factor 17)
- KLF18 (KLF transcription factor 18)
- KLRG2 (killer cell lectin like receptor G2)
- L1TD1 (LINE1 type transposase domain containing 1)
- LIN28A (lin-28 RNA binding posttranscriptional regulator A)
- LIN28B (lin-28 RNA binding posttranscriptional regulator B)
- MKRN1 (makorin ring finger protein 1)
- MRS2 (magnesium transporter MRS2)
- MSH2 (mutS homolog 2)
- MSH6 (mutS homolog 6)
- MYBL2 (MYB proto-oncogene like 2)
- NANOG (Nanog homeobox)
- NANOGP8 (Nanog homeobox retrogene P8)
- NLRP2 (NLR family pyrin domain containing 2)
- NLRP7 (NLR family pyrin domain containing 7)
- NODAL (nodal growth differentiation factor)
- NR6A1 (nuclear receptor subfamily 6 group A member 1)
- NSMAF (neutral sphingomyelinase activation associated factor)
- OOEP (oocyte expressed protein)
- PHC1 (polyhomeotic homolog 1)
- PIM2 (Pim-2 proto-oncogene, serine/threonine kinase)
- POU5F1 (POU class 5 homeobox 1)
- POU5F1B (POU class 5 homeobox 1B)
- PRDM14 (PR/SET domain 14)
- PRR23A (proline rich 23A)
- RAB15 (RAB15, member RAS oncogene family)
- RBMXL2 (RBMX like 2)
- RNF17 (ring finger protein 17)
- SALL4 (spalt like transcription factor 4)
- SHPK (sedoheptulokinase)
- SLC7A3 (solute carrier family 7 member 3)
- SPSB2 (splA/ryanodine receptor domain and SOCS box containing 2)
- TBPL2 (TATA-box binding protein like 2)
- TEAD4 (TEA domain transcription factor 4)
- TERF1 (telomeric repeat binding factor 1)
- TET1 (tet methylcytosine dioxygenase 1)
- TLE7 (TLE family member 7)
- TRIM60 (tripartite motif containing 60)
- TRIM71 (tripartite motif containing 71)
- TRIM75 (tripartite motif containing 75)
- TRIML2 (tripartite motif family like 2)
- USP28 (ubiquitin specific peptidase 28)
- UTF1 (undifferentiated embryonic cell transcription factor 1)
- VENTX (VENT homeobox)
- VRTN (vertebrae development associated)
- VSIG10 (V-set and immunoglobulin domain containing 10)
- WDHD1 (WD repeat and HMG-box DNA binding protein 1)
- WNT8A (Wnt family member 8A)
- ZBTB39 (zinc finger and BTB domain containing 39)
- ZFP42 (ZFP42 zinc finger protein)
- ZNF490 (zinc finger protein 490)
- ZNF492 (zinc finger protein 492)
- ZNF534 (zinc finger protein 534)
- ZNF578 (zinc finger protein 578)
- ZNF676 (zinc finger protein 676)
- ZNF716 (zinc finger protein 716)
- ZNF723 (zinc finger protein 723)
- ZNF728 (zinc finger protein 728)
- ZNF729 (zinc finger protein 729)
- ZNF98 (zinc finger protein 98)
- ZNF99 (zinc finger protein 99)
- ZSCAN10 (zinc finger and SCAN domain containing 10)
- ZSCAN2 (zinc finger and SCAN domain containing 2)
- ZYG11A (zyg-11 family member A, cell cycle regulator)

Gene set: ZNF385D-AS1
